# retinitis pigmentosa 4

Organism: Danio rerio
Source: Alliance of Genome Resources disease annotations
Evidence codes: IEA electronic annotation

A retinitis pigmentosa that has material basis in mutation in the RHO gene on chromosome 3q22.

Associated genes (7):
- exorh (extra-ocular rhodopsin): implicated via orthology, IEA based on RHO (Hsa), Rho (Mmu)
- opn4a (opsin 4a (melanopsin)): implicated via orthology, IEA based on ninaE (Dme)
- opn4b (opsin 4b): implicated via orthology, IEA based on ninaE (Dme)
- opn4xa (opsin 4xa): implicated via orthology, IEA based on ninaE (Dme)
- opn4xb (opsin 4xb): implicated via orthology, IEA based on ninaE (Dme)
- rho (rhodopsin): implicated via orthology, IEA based on RHO (Hsa), Rho (Mmu)
- rhol (rhodopsin, like): implicated via orthology, IEA based on RHO (Hsa), Rho (Mmu)

Identifier: DOID:0110372
Synonyms: rhodopsin-related retinitis pigmentosa; RP4
Parent terms: is a autosomal dominant disease; is a autosomal recessive disease; is a retinitis pigmentosa
